Phenotype: chemical compound accumulation: increased (isoleucine)
Species: Saccharomyces cerevisiae S288C
Database: Saccharomyces Genome Database phenotype annotations
Parent terms: is a chemical compound accumulation: increased

Genes whose perturbation gives this phenotype (72):
- LOC1 (Loc1p): null, systematic mutation set PMID:27693354
- TSR3 (ribosome biogenesis protein TSR3): null, systematic mutation set PMID:27693354
- YGL188C-A (uncharacterized protein): null, systematic mutation set PMID:27693354
- YGK3 (serine/threonine protein kinase YGK3): null, systematic mutation set PMID:27693354
- PEX22 (ubiquitin-protein transferase activating protein PEX22): null, systematic mutation set PMID:27693354
- AVT7 (Avt7p): null, systematic mutation set PMID:27693354
- OCA1 (putative tyrosine protein phosphatase OCA1): null, systematic mutation set PMID:27693354
- UBA3 (NEDD8-activating protein UBA3): null, systematic mutation set PMID:27693354
- RSM19 (mitochondrial 37S ribosomal protein uS19m RSM19): null, systematic mutation set PMID:27693354
- GCV3 (glycine decarboxylase subunit H): null, systematic mutation set PMID:27693354
- TSR2 (Tsr2p): null, systematic mutation set PMID:27693354
- ARP8 (Arp8p): null, systematic mutation set PMID:27693354
- RPS27B (40S ribosomal protein eS27 RPS27B): null, systematic mutation set PMID:27693354
- MTM1 (Mtm1p): null, systematic mutation set PMID:27693354
- YBR197C (uncharacterized protein): null, systematic mutation set PMID:27693354
- AIM22 (putative lipoate--protein ligase): null, systematic mutation set PMID:27693354
- SNT1 (Snt1p): null, systematic mutation set PMID:27693354
- AFT1 (DNA-binding transcription factor AFT1): null, systematic mutation set PMID:27693354
- LIP2 (lipoyl(octanoyl) transferase LIP2): null, systematic mutation set PMID:27693354
- PRX1 (thioredoxin peroxidase PRX1): null, systematic mutation set PMID:27693354
- YBR221W-A (uncharacterized protein): null, systematic mutation set PMID:27693354
- EMP24 (Emp24p): null, systematic mutation set PMID:27693354
- VAC8 (protein anchor VAC8): null, systematic mutation set PMID:27693354
- FPR1 (peptidylprolyl isomerase FPR1): null, systematic mutation set PMID:27693354
- RPL20B (60S ribosomal protein eL20 RPL20B): null, systematic mutation set PMID:27693354
- IES6 (Ies6p): null, systematic mutation set PMID:27693354
- RTG2 (Rtg2p): null, systematic mutation set PMID:27693354
- DBP7 (putative ATP-dependent RNA helicase): null, systematic mutation set PMID:27693354
- REV1 (deoxycytidyl transferase): null, systematic mutation set PMID:27693354
- TMA23 (Tma23p): null, systematic mutation set PMID:27693354
- LRP1 (Lrp1p): null, systematic mutation set PMID:27693354
- HOM3 (aspartate kinase): overexpression, classical genetics, SD + Am, 1.8-fold increase in intracellular aspartic acid relative to the parental strain in SD + Am PMID:38456673
- RPS16A (40S ribosomal protein uS9 RPS16A): null, systematic mutation set PMID:27693354
- ADH3 (alcohol dehydrogenase ADH3): null, systematic mutation set PMID:27693354
- AIM39 (Aim39p): null, systematic mutation set PMID:27693354
- VPS1 (dynamin-like GTPase VPS1): null, systematic mutation set PMID:27693354
- YPR071W (uncharacterized protein): null, systematic mutation set PMID:27693354
- SWI6 (transcriptional regulator SWI6): null, systematic mutation set PMID:27693354
- LOA1 (lysophosphatidic acid acyltransferase LOA1): null, systematic mutation set PMID:27693354
- UAF30 (Uaf30p): null, systematic mutation set PMID:27693354
- HCR1 (translation initiation factor eIF3 core subunit j): null, systematic mutation set PMID:27693354
- SRV2 (adenylate cyclase-binding protein): null, systematic mutation set PMID:27693354
- FUI1 (uridine permease): null, systematic mutation set PMID:27693354
- PTC6 (type 2C protein phosphatase PTC6): null, systematic mutation set PMID:27693354
- RPS29A (40S ribosomal protein uS14 RPS29A): null, systematic mutation set PMID:27693354
- RPS7A (40S ribosomal protein eS7 RPS7A): null, systematic mutation set PMID:27693354
- YNL226W: null, systematic mutation set PMID:27693354
- NFU1 (Nfu1p): null, systematic mutation set PMID:27693354
- GON7 (chromatin DNA-binding EKC/KEOPS complex subunit GON7): null, systematic mutation set PMID:27693354
- BUD28 (Dubious open reading frame; unlikely to encode a functional protein, based on available experimental and comparative sequence data; not conserved in closely related Saccharomyces species; 98% of ORF overlaps the verified gene RPL22A; diploid mutant displays a weak budding pattern phenotype in a systematic assay): null, systematic mutation set PMID:27693354
- FIN1 (Fin1p): null, systematic mutation set PMID:27693354
- NPL3 (mRNA-binding protein NPL3): null, systematic mutation set PMID:27693354
- BFR1 (Bfr1p): null, systematic mutation set PMID:27693354
- ILV1 (threonine ammonia-lyase ILV1): reduction of function, classical genetics PMID:35020456
- VAC14 (Vac14p): null, systematic mutation set PMID:27693354
- CEM1 (fatty acid synthase CEM1): null, systematic mutation set PMID:27693354
- YBR225W (uncharacterized protein): null, systematic mutation set PMID:27693354
- LPD1 (dihydrolipoyl dehydrogenase): null, systematic mutation set PMID:27693354
- RPL12A (60S ribosomal protein uL11 RPL12A): null, systematic mutation set PMID:27693354
- YGR064W: null, systematic mutation set PMID:27693354
- BOL3 (Bol3p): null, systematic mutation set PMID:27693354
- PDA1 (pyruvate dehydrogenase (acetyl-transferring) subunit E1 alpha): null, systematic mutation set PMID:27693354
- LTV1 (ribosome biogenesis protein LTV1): null, systematic mutation set PMID:27693354
- BEM2 (GTPase-activating protein BEM2): null, systematic mutation set PMID:27693354
- SPT10 (Spt10p): null, systematic mutation set PMID:27693354
- HIR1 (Hir1p): null, systematic mutation set PMID:27693354
- YRR1 (Yrr1p): null, systematic mutation set PMID:27693354
- PDX1 (Pdx1p): null, systematic mutation set PMID:27693354
- TAF14 (TATA-binding protein-associated factor TAF14): null, systematic mutation set PMID:27693354
- GSH2 (glutathione synthase): null, systematic mutation set PMID:27693354
- YPT10 (Rab family GTPase YPT10): null, systematic mutation set PMID:27693354
- CRD1 (cardiolipin synthase): null, classical genetics, intracellular levels of isoleucine increased by 64.91% relative to wt PMID:31672571
